microRNA set: TDO2
Species: Homo sapiens
Database: miEAA, NPInter mature

microRNAs (2):
hsa-miR-155-3p, hsa-miR-494-3p
